Organism: Homo sapiens
Source: miEAA, NPInter mature

microRNAs (13):
hsa-miR-202-3p, hsa-miR-296-3p, hsa-miR-331-3p, hsa-miR-18b-5p, hsa-miR-485-3p, hsa-miR-4735-5p, hsa-miR-212-5p, hsa-miR-133b, hsa-miR-6884-5p, hsa-miR-127-5p, hsa-miR-18a-3p, hsa-miR-744-3p, hsa-miR-423-5p

microRNA set: NONHSAG020176
